Signature: StemCell_Bladh05_28genes
Species: Homo sapiens
Database: GeneSigDB
Description: Table 1. GC-Regulated Genes in GttgG and GtttG Containing HEK293 Cells
Tissue: Stem Cell
Study organism: Human
Platform: affy_HG-Focus
Source paper: PMID 15528271, Table11

Genes (27):
ADAMTS1, BCL2, CA12, CA8, CD24P4, CD44, CYP1B1, CYP26A1, DEPP1, GATA6, GCH1, GPRC5A, ID4, KRT19, LYPD1, MMP15, MYOM2, NBN, NFATC1, NFKBIA, P4HA2, PITPNC1, RGS10, RGS2, SDC4,
SNAI2, SOX4
